Organism: Homo sapiens
Source: Enrichr library Rare Diseases AutoRIF Gene Lists
Set type: genes associated with a disease
Resource: https://amp.pharm.mssm.edu/geneshot/

Genes (14):
SPG7 OPA1 ADM MPV17 TWNK GFER PRKN RRM2B POLG SLC25A4 POLG2 TYMP PNP MT-ND5

Set: Sensory ataxic neuropathy dysarthria and ophthalmoparesis
